complement component 7 deficiency
Homo sapiens, GenCC gene-disease validity submissions

Identifier: MONDO:0012412

Genes (1):
- C7 (complement C7): strong (autosomal recessive, Ambry Genetics); strong (autosomal recessive, Illumina) PMID:1347491 PMID:6714987; strong (autosomal recessive, Labcorp Genetics (formerly Invitae)) PMID:8871666 PMID:9218625
